Organism: Homo sapiens
Source: Harmonizome dataset HMDB Metabolites of Enzymes
Set type: metabolite
Association: protein-metabolite associations by manual literature curation
Measurement: association by literature curation

Genes (34):
CPT1B, CETP, PNPLA4, DGAT1, CPT1A, MOGAT2, MGLL, CD36, MOGAT3, MOGAT1, APOA4, LIPA, PNLIPRP2, PNPLA3, SLC27A1, CEL, APOC3, DGAT2, APOA1, APOE, LIPC, PNLIP, APOA5, LIPE, LPL,
APOB, PLB1, CPT2, PNLIPRP1, MTTP, LIPF, P4HB, CES1, LIPG

Gene set: TG(24:0/22:4(7Z,10Z,13Z,16Z)/18:3(9Z,12Z,15Z))
Link: http://www.hmdb.ca/metabolites/HMDB47526
